ZNF414 (zinc finger protein 414)
Homo sapiens, ChEA3 tissue library, breast

Content: genes co-expressed with the factor in samples of this tissue

Co-expressed genes (300):
CTC-479C5.12, NSRP1, RP11-473P24.2, CRTC1, FRRS1L, STARD9, ALG14, CACNA1A, SHOX, CCR4, ZNF333, IBA57, C19orf25, YAF2, AC156455.2, SUZ12P1, TIMM50, ARHGAP28, ZNF688, GRK7, PCDHB1, ORAI2, REX1BD, ZC2HC1C, KLLN,
HNRNPA1P54, SAXO5, CLCN2, PTGIR, RPLP0P2, RP11-44F14.1, TRAPPC5, ACYP2, NME7, ZNF500, GTF2H5, ITGAD, SMIM31, ANKMY1, KCTD19, AP1M1, RP11-586D19.1, PEAK1, RP11-310N16.1, SCLY, MPST, ZC3H8, IKZF4, RP11-638I8.1, IAPP,
SHC1P2, SFI1, UBE3D, NCR1, PGBD4, TRIM72, HYKK, UBTFL11, PCNX2, YIPF4, RPS3AP46, ADGRD2, IL5RA, SNX22, FEM1A, CNR2, DZANK1, BCORP1, CLRN1, OLA1P2, AC008686.1, NEDD9, BCAS4, KIAA1210, TMEM266,
RFT1, CARINH, BTBD7P1, FKBP9P1, SLC24A2, USP8, GDPGP1, GRK4, CERS5, PPIL6, FHIT, SEC14L4, AC074019.2, C2orf81, DMRTC2, DAW1, CTD-2369P2.10, SULT1A1, RP11-652G5.1, MIR1915HG, CD33, FBXL18, NQO2, TSBP1, SAG,
GEMIN6, SLC3A1, RHD, GTF2IRD2, DCLK3, MYO1A, Z97634.3, OPA3, SLC4A1, RSRC1, ZFYVE19, CCDC180, OR51E2, OGG1, LY6G5B, CROCCP3, ZNF26, NSUN5, MTCYBP15, AC084121.17, CUL4AP1, FBXO48, PSMD9, OR8B10P, CDCA4P3,
KCNAB3, SPATA33, DPP6, SPATA31A5, RP11-172C16.5, MTND6P7, OR2W6P, DRP2, ABHD1, GAPDHP57, RP11-81A1.3, FAAP24, RP11-208C17.4, OR4U1P, RP11-375A20.1, USP17L19, OR8B3, SGF29, ELK1P1, DNASE1, AKT2, HNRNPKP3, AFMID, CROCCP5, EVPLL,
CTD-2151A2.2, RP11-235D19.2, TMEM120B, SPATA4, NIFKP4, RP11-544A12.5, IQSEC3P1, AOX2P, SERAC1, AC073464.4, RP11-168P6.2, MEP1B, AC007064.25, RP11-552J9.6, TBC1D3P4, TRIM51HP, STATH, FKBP4P1, RAD54L2, LRP4, RP11-134G8.2, AC074367.1, ZNF70, VN1R6P, PCNPP2,
SNRPCP6, GRM8, RP11-700E23.3, RP11-270B14.1, TSEN15P1, FAM43B, MTCYBP27, UBE2DNL, KCNMB1, RP11-140I16.2, CTBP2P5, RP11-434D2.11, RILPL1, RP13-177J6.1, RP13-177J6.2, CASP1P1, H3P44, TEP1, RBPJP7, AC004911.2, AIFM1P1, CMA1, CORO2B, BRDTP1, RPL19P1,
RP11-323I15.3, HAUS5, RP11-548K12.9, RP11-366M4.12, C19orf81, CSF2RA, GPR35, MYO3B, CA5A, LRRC2, MTND4P19, NANOG, OR5B1P, NMNAT1, RP11-617J18.1, LLNLF-187D8.1, PIGFP3, RPL23AP84, ZNF578, CNN2P8, HIF3A, RP11-34H11.6, RP11-170L3.6, RP11-263I1.1, PPP5D1P,
NEK8, OR7E145P, SPHAR, ASS1P5, EMX2, TBR1, FAM76A, GCM1, AP5S1, YBX1P8, PCBD2, TBC1D3P3, IMMP1L, DIRAS2, SLC35E3, DNAAF4, WDR70, RBPJP2, C3orf62, DAPK2, AC093642.5, PTGES3L, MIR9-1HG, IZUMO3, IL15,
ERCC4, CHST12, CTD-3006G17.2, RP11-507M3.1, RP4-533D7.3, RPS27P1, IGHV3OR16-15, LYPD4, RP11-24B13.2, PDGFA, BPIFA3, PRR14, ATP6AP1L, AC006509.7, PRM1, RP11-498D10.8, RPL7P53, ZNF268, SLC26A8, AK3P4, TFAP4, SYCP3, GPALPP1, CRYZL1, TERB1,
RP11-113I24.1, KLKP1, SAFB2, ABC7-42418200C9.1, OFD1P6Y, HINFP, TSPAN16, RP11-359H3.4, MORN3, DRAXIN, KCNJ15, ISY1, LYZL4, SDCCAG8, HAGH, HAP1, OR5B15P, TRBV6-8, RAB2B, SLC10A3, CDKL1, PSPN, GPANK1, FAAP20, HMGN1P14
